Organism: Mus musculus (genes given as human orthologs)
Source: Harmonizome dataset MPO Gene-Phenotype Associations
Set type: phenotype
Association: gene-phenotype associations from phenotyping studies of knockout mice
Measurement: association by various assays depending on phenotype

Genes (18):
- SETMAR (SET and mariner transposase domain methyltransferase)
- SLC25A4 (solute carrier family 25 member 4)
- ATP8B2 (ATPase phospholipid transporting 8B2)
- THRB (thyroid hormone receptor beta)
- PARVB (parvin beta)
- NSUN2 (NOP2/Sun RNA methyltransferase 2)
- AQP7 (aquaporin 7)
- LIPE (lipase E, hormone sensitive type)
- P2RY13 (purinergic receptor P2Y13)
- DOP1B (DOP1 leucine zipper like protein B)
- MGLL (monoglyceride lipase)
- EPB41L5 (erythrocyte membrane protein band 4.1 like 5)
- MYSM1 (Myb like, SWIRM and MPN domains 1)
- CES1 (carboxylesterase 1)
- NR1D2 (nuclear receptor subfamily 1 group D member 2)
- BSCL2 (BSCL2 lipid droplet biogenesis associated, seipin)
- CDH23 (cadherin related 23)
- PEDS1 (plasmanylethanolamine desaturase 1)

Gene list: decreased glycerol level
reduced level of trihydroxy sugar alcohols that are precursors for synthesis of triacylglycerols, and of phospholipids and cellular glucose in the liver and adipose tissue; fat catabolism results in the release of glycerol and fatty acids into the bloodstream to be used as an energy source (Mammalian Phenotype Ontology, MP_0003440)
Link: http://www.informatics.jax.org/searches/Phat.cgi?id=MP:0003440
